HES7 (hes family bHLH transcription factor 7)
Homo sapiens, GTRD 20.06

Method: at least one ChIP-seq meta-cluster of the factor in the promoter, -1000 to +100 bp from the transcription start site

Bound genes (2):
ENSG00000255188, MED13
